Organism: Homo sapiens
Source: MSigDB 2026.2.Hs, GO biological process

Members (116):
- ABHD17B (abhydrolase domain containing 17B, depalmitoylase)
- ACTB (actin beta)
- ACTG1 (actin gamma 1)
- ADAM10 (ADAM metallopeptidase domain 10)
- ANK3 (ankyrin 3)
- ARHGAP44 (Rho GTPase activating protein 44)
- ARHGEF18 (Rho/Rac guanine nucleotide exchange factor 18)
- BAIAP2 (BAR/IMD domain containing adaptor protein 2)
- BSN (bassoon presynaptic cytomatrix protein)
- C1QL2 (complement C1q like 2)
- C1QL3 (complement C1q like 3)
- CACNG2 (calcium voltage-gated channel auxiliary subunit gamma 2)
- CACNG3 (calcium voltage-gated channel auxiliary subunit gamma 3)
- CACNG7 (calcium voltage-gated channel auxiliary subunit gamma 7)
- CDH5 (cadherin 5)
- CGNL1 (cingulin like 1)
- CNIH3 (cornichon family AMPA receptor auxiliary protein 3)
- COLQ (collagen like tail subunit of asymmetric acetylcholinesterase)
- CPLX1 (complexin 1)
- CTNND1 (catenin delta 1)
- CTTN (cortactin)
- DAG1 (dystroglycan 1)
- DLG1 (discs large MAGUK scaffold protein 1)
- DLG2 (discs large MAGUK scaffold protein 2)
- DLG3 (discs large MAGUK scaffold protein 3)
- DLG4 (discs large MAGUK scaffold protein 4)
- DSG2 (desmoglein 2)
- DSG3 (desmoglein 3)
- DSP (desmoplakin)
- DVL1 (dishevelled segment polarity protein 1)
- EPB41L3 (erythrocyte membrane protein band 4.1 like 3)
- ERBB2 (erb-b2 receptor tyrosine kinase 2)
- ERBB4 (erb-b2 receptor tyrosine kinase 4)
- EXOC4 (exocyst complex component 4)
- F11R (F11 receptor)
- FERMT2 (FERM domain containing kindlin 2)
- FLNA (filamin A)
- GABARAP (GABA type A receptor-associated protein)
- GHSR (growth hormone secretagogue receptor)
- GIT1 (GIT ArfGAP 1)
- GPC4 (glypican 4)
- GPC6 (glypican 6)
- GPHN (gephyrin)
- GRIP1 (glutamate receptor interacting protein 1)
- GRIP2 (glutamate receptor interacting protein 2)
- GRIPAP1 (GRIP1 associated protein 1)
- HEG1 (heart development protein with EGF like domains 1)
- HEPACAM (hepatic and glial cell adhesion molecule)
- HRAS (HRas proto-oncogene, GTPase)
- HSPB1 (heat shock protein family B (small) member 1)
- HSPG2 (heparan sulfate proteoglycan 2)
- ILDR1 (immunoglobulin like domain containing receptor 1)
- IQSEC2 (IQ motif and Sec7 domain ArfGEF 2)
- JAK1 (Janus kinase 1)
- JAM3 (junctional adhesion molecule 3)
- KIF3A (kinesin family member 3A)
- KIF5A (kinesin family member 5A)
- KIF5B (kinesin family member 5B)
- KIF5C (kinesin family member 5C)
- LGI1 (leucine rich glioma inactivated 1)
- LHFPL4 (LHFPL tetraspan subfamily member 4)
- LRRC7 (leucine rich repeat containing 7)
- LSR (lipolysis stimulated lipoprotein receptor)
- MAP1A (microtubule associated protein 1A)
- MAP2K1 (mitogen-activated protein kinase kinase 1)
- MAPK8IP3 (mitogen-activated protein kinase 8 interacting protein 3)
- MAPT (microtubule associated protein tau)
- MARVELD3 (MARVEL domain containing 3)
- MECP2 (methyl-CpG binding protein 2)
- MPP4 (MAGUK p55 scaffold protein 4)
- MPP7 (MAGUK p55 scaffold protein 7)
- NECTIN1 (nectin cell adhesion molecule 1)
- NETO1 (neuropilin and tolloid like 1)
- NETO2 (neuropilin and tolloid like 2)
- NLGN1 (neuroligin 1)
- NLGN2 (neuroligin 2)
- NPHS1 (NPHS1 adhesion molecule, nephrin)
- NPTX1 (neuronal pentraxin 1)
- NRXN1 (neurexin 1)
- NRXN2 (neurexin 2)
- NRXN3 (neurexin 3)
- NSG1 (neuronal vesicle trafficking associated 1)
- OGT (O-linked N-acetylglucosamine (GlcNAc) transferase)
- OLFM1 (olfactomedin 1)
- PAK2 (p21 (RAC1) activated kinase 2)
- PCLO (piccolo presynaptic cytomatrix protein)
- PECAM1 (platelet and endothelial cell adhesion molecule 1)
- RAB11A (RAB11A, member RAS oncogene family)
- RAB27B (RAB27B, member RAS oncogene family)
- RAB8A (RAB8A, member RAS oncogene family)
- RAP1A (RAP1A, member of RAS oncogene family)
- RAPSN (receptor associated protein of the synapse)
- RELN (reelin)
- RIC1 (RIC1 partner of RAB6A GEF complex)
- SACM1L (SAC1 like phosphatidylinositide phosphatase)
- SCRIB (scribble planar cell polarity protein)
- SHANK1 (SH3 and multiple ankyrin repeat domains 1)
- SPTBN4 (spectrin beta, non-erythrocytic 4)
- STAU1 (staufen double-stranded RNA binding protein 1)
- STAU2 (staufen double-stranded RNA binding protein 2)
- STX3 (syntaxin 3)
- TJP1 (tight junction protein 1)
- TJP2 (tight junction protein 2)
- TJP3 (tight junction protein 3)
- TMEM108 (transmembrane protein 108)
- TRAF6 (TNF receptor associated factor 6)
- VCL (vinculin)
- VPS26B (VPS26 retromer complex component B)
- VPS35 (VPS35 retromer complex component)
- VWC2 (von Willebrand factor C domain containing 2)
- WNT5A (Wnt family member 5A)
- WNT7A (Wnt family member 7A)
- ZDHHC12 (zDHHC palmitoyltransferase 12)
- ZDHHC15 (zDHHC palmitoyltransferase 15)
- ZDHHC2 (zDHHC palmitoyltransferase 2)
- ZDHHC7 (zDHHC palmitoyltransferase 7)

Gene list: GOBP_PROTEIN_LOCALIZATION_TO_CELL_JUNCTION
protein localization to cell junction
Exact source: GO:1902414
